Relations of Homo sapiens MAP3K8 in MSigDB transcription factor motif sets, through Pathway Commons

MAP3K8 has its expression controlled by FOXF2; HMGA1; IRF7; MAZ; REL; RELA; REPIN1; STAT1.